Top 500 up genes for SARS-CoV-2 late-stage infection in human male blood from GSE161731
Homo sapiens, Enrichr library COVID-19 Related Gene Sets 2021

Study: GSE161731
Set type: gene sets from coronavirus studies: infection signatures, host interactors and screen hits
Resource: https://maayanlab.cloud/covid19/

Genes (496):
AATF ABCF2 ABHD14B ACD ACKR1 ACTB ACTR1A ADD1 ADIPOR1 ADRM1 AGPAT1 AKR7A2 AKT1S1 AKT2 ALDH3B1 ALDOA ALDOC ALKBH5 ANK1 ANXA11 AP2A1 AP2M1 APEH APOBEC3C APRT
AQP1 AQP10 ARAF ARF1 ARF5 ARFGAP2 ARHGDIA ARHGDIB ARID5A ASCC2 ASMTL ATG101 ATP5F1D ATP6V0D1 B3GALT4 B4GALT3 BAG6 BAP1 BBLN BCAP31 BCL2L1 BIN1 BLVRB BORCS6 BRMS1
BSG BTBD2 CALM3 CAPN1 CAPN5 CAPNS1 CAPZB CARHSP1 CARM1 CCDC124 CCDC69 CCDC9 CCDC92 CD151 CD74 CD79B CD99 CD99L2 CDC34 CDIP1 CDIPT CDK2AP2 CENPB CERS4 CFL1
CHMP1A CHMP2A CHMP4B CHMP6 CHTF8 CIZ1 CLDN5 CLPP CLPTM1 CMTM5 CMTM7 CNN2 CNPPD1 CORO1A COTL1 CPNE5 CPTP CRAT CSK CSRP1 CST3 CTDNEP1 CTDSP1 CTNNBIP1 CUEDC2
CUTA CYB5R3 DAP DAPK3 DAXX DBP DCTN1 DEDD2 DMTN DNAJB2 DNAJC4 DOK2 DPM2 DYNLL2 DYNLRB1 DYRK1B E2F4 ECH1 ECSIT EDF1 EEF2 EEFSEC EFHD2 EHD1 EHD3
EIF1 EIF3B EIF3G EIF6 ELOF1 EMD EMP3 ENO1 EPB42 EPN1 FAM174C FARSA FAXDC2 FBP1 FBXW4 FBXW5 FDFT1 FKBP8 FOXO4 FOXP3 FTL FURIN FXYD5 FZR1 G6PC3
G6PD GAPDH GAS2L1 GATA1 GET3 GFI1B GMPR GNA12 GNAI2 GNAS GNB2 GP9 GPI GPS1 GPSM3 GPX1 GRINA GRK6 GSK3A GSTP1 GTF2F1 GUCD1 GUK1 GYPC H1-10
HADHA HAGH HBA1 HBA2 HBB HCFC1R1 HCLS1 HCST HDAC5 HDGF HDGFL2 HDLBP HIRIP3 HLA-DPB1 HMGA1 HMOX2 HNRNPUL1 HPCAL1 HSF1 HSPB1 ILK ILRUN INPP5K IRAK1 IRF2BP1
ISG20L2 JAZF1 JMJD8 JPT1 JUND KCNQ1 KLF1 KLF16 LHPP LSP1 LYL1 MAF1 MAP2K2 MAP2K3 MAP2K7 MAP3K14 MAP7D1 MAPK3 MARCHF2 MARCKSL1 MAZ MCM5 MCOLN1 MCRIP1 MDH2
MED22 MED25 METRNL MFNG MFSD2B MGAT1 MGAT4B MGLL MICAL2 MID1IP1 MLF2 MMP24OS MPIG6B MPND MPST MRC2 MRPL28 MRPL37 MRPS34 MUL1 MXD4 MYG1 MYL9 NAA60 NATD1
NCAPH2 NDUFA3 NDUFAF3 NDUFB10 NDUFB11 NDUFB9 NDUFS7 NELFB NELFE NFE2 NFIX NHERF1 NINJ2 NPRL3 NR1H2 NRGN NT5M NUCB1 NUDC NUTF2 OAZ1 OSBP2 OXER1 P4HB PACS1
PAF1 PARVB PCIF1 PCSK1N PDAP1 PDLIM1 PDZK1IP1 PFN1 PGD PGLS PHOSPHO1 PIGT PIM1 PINK1 PKM PKN1 PLEK2 PLVAP PNPLA2 PNPLA6 POLD2 POLDIP2 POLL POLR2E POLR2L
PPDPF PPM1G PPP1CA PPP1R11 PPP1R18 PPP1R7 PPP1R9B PPP2R1A PPP2R5D PPP4C PPP6R1 PRCC PRDX2 PRDX6 PRKACA PRKCSH PRKCZ PRPF31 PRPF6 PRR5 PSKH1 PSMC4 PSMD2 PSMF1 PTCRA
PTMS PTP4A3 PTPA PTPN18 PTPN6 PUF60 R3HDM4 RAB11B RAB1B RAC2 RAD23A RALY RANBP10 RANBP3 RBM38 RBM42 RETREG2 RHBDD2 RHOF RHOG RIC8A RILP RIN3 RNF10 RNF123
RNF187 RNF220 RNF26 RNF40 RNPEPL1 RPL28 RPLP2 RPS28 RPS6KA1 RPUSD1 RUNDC3A RUVBL1 RXRA S100A10 SARS1 SART1 SASH3 SCAF1 SCYL1 SDHA SELENBP1 SELPLG SEPTIN5 SEPTIN9 SF3A2
SF3B2 SF3B4 SGF29 SGTA SH3BGRL3 SH3GL1 SHARPIN SHISA4 SHMT2 SIRT2 SLC10A3 SLC25A1 SLC25A11 SLC25A39 SLC25A6 SLC35A4 SLC38A5 SLC48A1 SLC4A1 SLC66A2 SLC6A8 SLC7A5 SMARCD2 SMOX SNAI3
SNAPC2 SNRPB SNX17 SNX8 SPRYD3 SQSTM1 SRM ST3GAL1 ST6GALNAC4 STK11 STUB1 STX5 SUMF2 SURF2 SUV39H1 SZRD1 TADA3 TAF15 TAGLN2 TALDO1 TANGO2 TBC1D25 TESC TFIP11 TGFB1
THAP4 TIMP1 TKT TLE5 TMCC2 TMEM115 TMEM250 TMEM63B TNIP1 TNS1 TOLLIP TP53I11 TPGS2 TPI1 TPRG1L TRAF7 TRAPPC1 TRIOBP TSPAN18 TSPAN33 TSSC4 TUBA1B TUBA1C TUBA4A TUBB4B
TUFM UBA52 UBALD1 UBALD2 UBB UBE2M UBL4A UBL7 UBXN1 UBXN6 UCP2 UNC45A UQCRC1 USF2 VAT1 VEGFB VIM VPS18 VPS28 VPS37B VPS51 VWCE WBP2 WDR1 WDR13
WDTC1 XRCC6 YBX3 YIPF2 YIPF3 YJU2 YWHAH YY1AP1 ZBED1 ZBTB45 ZDHHC3 ZER1 ZNF213 ZNF362 ZNF385A ZNF428 ZNF524 ZNF628 ZNF768 ZNF777 ZNF787
